Set: ETCC016
Species: Homo sapiens
Database: Harmonizome dataset DepMap CRISPR Gene Dependency
Description: Lung Adenocarcinoma cell line (Cancer Dependency Map)
Link: https://depmap.org/portal/cell_line/ACH-002650
Set type: cell line
Association: gene-cell line associations by sensitivity of cell line to gene knockdown
Measurement: relative cell proliferation

Genes (218):
ZNF493, TPPP, POM121L12, ZNF430, PCBP3, KLF2, INSL3, UNC13A, FKBP9, ZNF682, CCDC124, ZNF253, SPG21, CALM1, SLC6A19, IFI30, TAS2R5, RFXANK, HIC2, POC1B, FKBP8, MAST3, C19orf44, AXIN1, COMMD2,
C17orf67, RRP1B, COL4A1, GMIP, B3GNT3, TM6SF2, P2RX6, ARHGAP9, MEF2B, LRRC8A, ZNF169, COMMD4, NCAN, HAPLN4, KXD1, RETREG3, IGFBP6, FOXA1, FGF21, POFUT2, LRRC75B, FOXH1, ZNF100, AHRR, ZNF737,
ZNF98, AP1B1, ZNF74, TEAD3, AAAS, SNX17, CYP2C8, CBLB, OXCT1, CBS, PBX4, VPS26A, ZNF606, CTNNBIP1, STOML3, RREB1, HSPA13, BAZ1A, IKZF2, XRRA1, AP1S1, ARHGEF35, CCDC93, WASHC4, HHIPL1,
CDH12, ZDHHC11, POC5, CYSRT1, GPIHBP1, DLG5, EGR3, HAVCR1, MYL12A, ZNF674, SLX9, CFAP251, ARL6IP1, STK32B, CDC42EP3, TRMT2A, OTULINL, OR9A2, KRTAP10-11, COMMD3, S100B, UBE2T, FANCI, UVRAG, PDGFRL,
ZNF225, ZER1, RFLNA, ADAMTS14, FFAR1, CCDC127, TBC1D13, RBM15B, AP1M2, TMEM38A, EGLN2, KRT18, PLVAP, CCR9, ZNF155, SMIM17, ZSWIM8, BRIP1, KCNG1, RFWD3, AGAP2, CARMIL3, ZBTB39, SLC27A1, TOP1MT,
CRLF1, VPS37B, CAMK1G, ITGB1, IFT22, APC, NKX2-8, BEND3, RNF25, ZNF416, KRTAP12-2, CCDC144A, OTOA, CPA3, MCPH1, ADCK5, KCNN1, KRTAP10-3, VPS35L, SP1, STAC3, CCDC22, OR5V1, HSF2BP, AMHR2,
MVB12A, OR2S2, KIF4B, PCM1, VSIG10L, POU6F1, BORCS8, NBN, LCE1D, PHYHD1, LUC7L, KRT86, LDB3, IKZF4, THUMPD3, TRIM54, KCNE2, SEL1L3, ATF5, C1orf198, CCDC88B, IFT140, ZC3H4, SAMD4B, RIMBP3,
KRT33B, INHBE, TMSB4X, FYB2, RGS21, PDLIM7, GAD2, STARD10, CD33, GAST, PLCB3, AK1, CCN4, LRRC37B, SMOX, KAT6B, P2RY2, ANP32D, ZFP36L1, HMGXB3, STRIP1, ABLIM2, TMEM221, VPS4A, POLR1D,
PTOV1, POTEE, USHBP1, FAAH, PXK, ASIC1, SCGB1D1, NTNG2, ZNF212, ADPRH, YAP1, OR5B2, CSDC2, ZDHHC24, GATAD2A, KASH5, KCTD14, BCAR1
